TRIF-mediated programmed cell death
Homo sapiens, Harmonizome dataset Reactome Pathways

Link: http://www.reactome.org/PathwayBrowser/#/R-HSA-2562578
Set type: pathway
Association: protein-pathway associations from curated pathways
Measurement: association by literature curation

Genes (10):
TICAM2 RIPK3 TLR3 LY96 TLR4 RIPK1 FADD CASP8 CD14 TICAM1
